Organism: Homo sapiens
Source: CellMarker 2.0
Tissue: Kidney
Condition: normal

Marker genes (22):
- ALCAM (activated leukocyte cell adhesion molecule): experiment (PMID 32366845)
- alpha-SMA: experiment (PMID 21653636)
- ART3 (ADP-ribosyltransferase 3 (inactive)): review (PMID 34843404)
- calpastatin: experiment (PMID 32366845)
- CCL2 (C-C motif chemokine ligand 2): reported as MCP-1; experiment (PMID 32366845)
- CCN2 (cellular communication network factor 2): reported as CTGF; experiment (PMID 33936064)
- CD34 (CD34 molecule): experiment (PMID 10451496)
- DES (desmin): review (PMID 34843404)
- FHL2 (four and a half LIM domains 2): review (PMID 34843404)
- Fibronectin: experiment (PMID 21653636)
- FN1 (fibronectin 1): experiment (PMID 33936064)
- GATA3 (GATA binding protein 3): experiment (PMID 31405951)
- Integrin alpha-8: experiment (PMID 29771991)
- MYL9 (myosin light chain 9): experiment (PMID 33936064)
- NT5E (5'-nucleotidase ecto): review (PMID 34843404)
- PDGFR-beta: experiment (PMID 21653636, 29771991)
- PDGFRB (platelet derived growth factor receptor beta): review (PMID 34843404)
- peroxiredoxin-6: experiment (PMID 32366845)
- PRKCA (protein kinase C alpha): review (PMID 34843404)
- SERPINE2 (serpin family E member 2): review (PMID 34843404)
- TAGLN (transgelin): experiment (PMID 31110316)
- TFPI (tissue factor pathway inhibitor): experiment (PMID 32366845)

Cell type: Mesangial cell, Kidney
Cell Ontology: CL:0000650
Papers: CD34 expression as a novel marker of transformed mesangial cells in biopsied glomerular diseases. The Journal of pathology 1999 (PMID 10451496) | Establishment of conditionally immortalized human glomerular mesangial cells in culture, with unique migratory properties. American journal of physiology. Renal physiology 2011 (PMID 21653636) | Progenitor Renin Lineage Cells are not involved in the regeneration of glomerular endothelial cells during experimental renal thrombotic microangiopathy. PloS one 2018 (PMID 29771991) | Tubular cell and keratinocyte single-cell transcriptomics applied to lupus nephritis reveal type I IFN and fibrosis relevant pathways. Nature immunology 2019 (PMID 31110316) | A Novel Role for GATA3 in Mesangial Cells in Glomerular Development and Injury. Journal of the American Society of Nephrology : JASN 2019 (PMID 31405951) | Comprehensive aptamer-based screening identifies a spectrum of urinary biomarkers of lupus nephritis across ethnicities. Nature communications 2020 (PMID 32366845) | A Partial Picture of the Single-Cell Transcriptomics of Human IgA Nephropathy. Frontiers in immunology 2021 (PMID 33936064) | How Many Cell Types Are in the Kidney and What Do They Do. Annual review of physiology 2021 (PMID 34843404)
